mature T-cell and NK-cell lymphoma
Rattus norvegicus, Rat Genome Database disease ontology annotations

A T-cell non-Hodgkin lymphoma that has material basis in mature T lymphocytes and natural killer cells.

Identifier: DOID:0050743
Synonyms: mature T-cell and natural killer cell lymphoma; NK-T cell lymphoma
Parent terms: is a T-cell non-Hodgkin lymphoma
Child terms with annotated genes: peripheral T-cell lymphoma (59); nasal type extranodal NK/T-cell lymphoma (9); hepatosplenic T-cell lymphoma (1)
Evidence codes: ISO sequence orthology

Genes annotated directly (1):
- H19 (H19 imprinted maternally expressed transcript): disease progression, ISO PMID:34077009

Further genes annotated to more specific terms (67):
- Abcb1a (ATP binding cassette subfamily B member 1A)
- Arid1a (AT-rich interaction domain 1A)
- Atm (ATM serine/threonine kinase)
- B2m (beta-2 microglobulin)
- Bax (BCL2 associated X, apoptosis regulator)
- Bcl10 (BCL10, immune signaling adaptor)
- Braf (B-Raf proto-oncogene, serine/threonine kinase)
- Brd9 (bromodomain containing 9)
- Card11 (caspase recruitment domain family, member 11)
- Ccl20 (C-C motif chemokine ligand 20)
- Ccl26 (C-C motif chemokine ligand 26)
- Ccr4 (C-C motif chemokine receptor 4)
- Ccr6 (C-C motif chemokine receptor 6)
- Cd1d1 (CD1d1 molecule)
- Cd274 (CD274 molecule)
- Cd28 (Cd28 molecule)
- Cdkn1b (cyclin-dependent kinase inhibitor 1B)
- Cdkn2a (cyclin-dependent kinase inhibitor 2A)
- Cdkn2b (cyclin-dependent kinase inhibitor 2B)
- Cflar (CASP8 and FADD-like apoptosis regulator)
- Chd3 (chromodomain helicase DNA binding protein 3)
- Clu (clusterin)
- Crebbp (CREB binding lysine acetyltransferase)
- Ctcf (CCCTC-binding factor)
- Ctla4 (cytotoxic T-lymphocyte-associated protein 4)
- Dnmt3a (DNA methyltransferase 3 alpha)
- Fas (Fas cell surface death receptor)
- Fyn (FYN proto-oncogene, Src family tyrosine kinase)
- Gpx3 (glutathione peroxidase 3)
- Havcr2 (hepatitis A virus cellular receptor 2)
- Hif1a (hypoxia inducible factor 1 subunit alpha)
- Idh2 (isocitrate dehydrogenase (NADP(+)) 2)
- Il18 (interleukin 18)
- Il2rg (interleukin 2 receptor subunit gamma)
- Il4 (interleukin 4)
- Irf4 (interferon regulatory factor 4)
- Jak3 (Janus kinase 3)
- Kmt2c (lysine methyltransferase 2C)
- Kmt2d (lysine methyltransferase 2D)
- Mapk1 (mitogen activated protein kinase 1)
- Mcl1 (MCL1 apoptosis regulator, BCL2 family member)
- Mir22 (microRNA 22)
- Nectin2 (nectin cell adhesion molecule 2)
- Nfkb2 (nuclear factor kappa B subunit 2)
- Plcg1 (phospholipase C, gamma 1)
- Prdm1 (PR/SET domain 1)
- Prkcq (protein kinase C, theta)
- Prkg1 (protein kinase cGMP-dependent 1)
- Pten (phosphatase and tensin homolog)
- Rb1 (RB transcriptional corepressor 1)
- Rc3h1 (ring finger and CCCH-type domains 1)
- Rhoa (ras homolog family member A)
- Rps6ka1 (ribosomal protein S6 kinase A1)
- RT1-Bb (RT1 class II, locus Bb)
- Smarca4 (SWI/SNF related BAF chromatin remodeling complex subunit ATPase 4)
- Sod2 (superoxide dismutase 2)
- Stat3 (signal transducer and activator of transcription 3)
- Stat4 (signal transducer and activator of transcription 4)
- Stat5b (signal transducer and activator of transcription 5B)
- Tert (telomerase reverse transcriptase)
- Tet2 (tet methylcytosine dioxygenase 2)
- Tgfb1 (transforming growth factor, beta 1)
- Tnfaip3 (TNF alpha induced protein 3)
- Tnfrsf1b (TNF receptor superfamily member 1B)
- Tnfsf8 (TNF superfamily member 8)
- Tp53 (tumor protein p53)
- Zeb1 (zinc finger E-box binding homeobox 1)
